Organism: Canis lupus familiaris
Source: Gene Ontology annotations
Aspect: biological process
Evidence codes: IEA electronic annotation; ISS sequence or structural similarity

Genes annotated directly (1):
- FGF1 (fibroblast growth factor 1): involved in, IEA; ISS

GO term: branch elongation involved in ureteric bud branching
The growth of a branch of the ureteric bud along its axis.
Identifier: GO:0060681
Parent terms: is a branch elongation of an epithelium; part of branching involved in ureteric bud morphogenesis; part of ureteric bud elongation
